Organism: Schizosaccharomyces pombe
Source: Gene Ontology annotations
Aspect: biological process
Evidence codes: IDA direct assay; ISO sequence orthology

Genes annotated directly (3):
- gcn1 (translation initiation regulator Gcn1): involved in, IDA (happens during cellular response to amino acid starvation) PMID:28771613
- sum2 (translation initiation inhibitor): involved in, ISO
- gcn2 (eIF2 alpha kinase Gcn2): involved in, IDA (happens during cellular response to amino acid starvation) PMID:28771613

Further genes annotated to more specific terms (5):
hri1, hri2, set13, sty1, sum3

GO term: negative regulation of cytoplasmic translational initiation
Any process that stops, prevents or reduces the frequency, rate or extent of cytoplasmic translational initiation.
Identifier: GO:1904689
Synonyms: down regulation of cytoplasmic translational initiation; down-regulation of cytoplasmic translational initiation; downregulation of cytoplasmic translational initiation
Parent terms: is a negative regulation of translational initiation; is a regulation of cytoplasmic translational initiation
Regulates: negatively regulates cytoplasmic translational initiation
Child terms with annotated genes: negative regulation of cytoplasmic translational initiation in response to stress (6)
